Organism: Rattus norvegicus
Source: miEAA, GO Annotations indirect mature

microRNAs (29):
rno-let-7a-5p, rno-miR-1-3p, rno-miR-124-3p, rno-miR-133a-3p, rno-miR-135a-5p, rno-miR-138-5p, rno-miR-140-5p, rno-miR-145-5p, rno-miR-146a-5p, rno-miR-146b-5p, rno-miR-15b-5p, rno-miR-16-5p, rno-miR-17-5p, rno-miR-182, rno-miR-18a-5p, rno-miR-190a-5p, rno-miR-200a-3p, rno-miR-203a-3p, rno-miR-206-3p, rno-miR-221-3p, rno-miR-222-3p, rno-miR-27a-5p, rno-miR-27b-3p, rno-miR-31a-5p, rno-miR-34a-5p,
rno-miR-433-3p, rno-miR-93-5p, rno-miR-98-5p, rno-miR-9a-5p

microRNA set: cellular response to organic cyclic compound (GO:0071407)
